microRNA set: SUV39H1
Species: Homo sapiens
Database: miEAA, TransmiR Transcription factors precursor

microRNAs (1):
- hsa-mir-122
